Organism: Danio rerio
Source: Gene Ontology annotations
Aspect: biological process
Evidence codes: IBA biological aspect of ancestor

Genes annotated directly (1):
- ctc1: involved in, IBA

Further genes annotated to more specific terms (4):
e2f8, ssbp1, dbf4b, e2f7

GO term: positive regulation of DNA replication
Any process that activates or increases the frequency, rate or extent of DNA replication.
Identifier: GO:0045740
Synonyms: up regulation of DNA replication; up-regulation of DNA replication; upregulation of DNA replication
Parent terms: is a regulation of DNA replication; is a positive regulation of DNA metabolic process
Regulates: positively regulates DNA replication
Child terms with annotated genes: positive regulation of DNA-templated DNA replication (4)
